Organism: Mus musculus
Source: miEAA, miRPathDB GO Biological process mature

microRNAs (12):
- mmu-miR-135a-5p
- mmu-miR-135b-5p
- mmu-miR-23a-3p
- mmu-miR-23b-3p
- mmu-miR-3078-5p
- mmu-miR-34c-5p
- mmu-miR-449a-5p
- mmu-miR-449b
- mmu-miR-449c-5p
- mmu-miR-511-5p
- mmu-miR-532-5p
- mmu-miR-582-5p

microRNA set: erythrocyte differentiation
